Organism: Homo sapiens
Source: Rat Genome Database disease ontology annotations
Evidence codes: IAGP association of genotype and phenotype

Genes annotated directly (1):
- GYG1 (glycogenin 1): IAGP from ClinVar; IAGP from OMIM; IAGP from ClinVar PMID:16199547; 4 more

Disease: Polyglucosan Body Myopathy 2
This disease is is an autosomal recessive disorder characterized by proximal muscle weakness of the lower limbs resulting in gait disturbances. The disorder is slowly progressive. Muscle biopsy shows accumulation of polyglucosan, which contains abnormally long and poorly branched glucosyl chains and is variably resistant to digestion by alpha-amylase.
Identifier: DOID:9002303
Synonyms: PGBM2; POLYGLUCOSAN BODY MYOPATHY TYPE 2
Parent terms: is a glycogen storage disease; is a Muscle Weakness
